Organism: Mus musculus
Source: miEAA, miRWalk GO mature

microRNAs (24):
- mmu-let-7b-5p
- mmu-miR-124-3p
- mmu-miR-149-5p
- mmu-miR-15a-5p
- mmu-miR-17-5p
- mmu-miR-181a-5p
- mmu-miR-190a-5p
- mmu-miR-19b-3p
- mmu-miR-223-3p
- mmu-miR-24-3p
- mmu-miR-26a-5p
- mmu-miR-297a-5p
- mmu-miR-301b-3p
- mmu-miR-30a-3p
- mmu-miR-30e-5p
- mmu-miR-324-3p
- mmu-miR-340-5p
- mmu-miR-34b-5p
- mmu-miR-425-5p
- mmu-miR-451a
- mmu-miR-541-5p
- mmu-miR-758-3p
- mmu-miR-7b-5p
- mmu-miR-9-5p

microRNA set: GO0051028 mrna transport
